Organism: Danio rerio
Source: ZFIN single-gene phenotypes, by affected structure or process
Aspect: biological process

Genes whose perturbation gives this phenotype (1):
- mdga2a (MAM domain containing glycosylphosphatidylinositol anchor 2a): (decreased process quality) rw0Tg + MO1-mdga2a ZDB-PUB-150113-19

Phenotype: facial nerve formation
The process that gives rise to the facial nerve. This process pertains to the initial formation of a structure from unspecified parts. This sensory and motor nerve supplies the muscles of facial expression and the expression and taste at the anterior two-thirds of the tongue. The principal branches are the superficial ophthalmic, buccal, palatine and hyomandibular. The main trunk synapses within pterygopalatine ganglion in the parotid gland and this ganglion then gives of nerve branches which supply the lacrimal gland and the mucous secreting glands of the nasal and oral cavities.
Identifier: GO:0021611
Parent terms: is a cranial nerve formation; part of facial nerve morphogenesis
